Organism: Caenorhabditis elegans
Source: Gene Ontology annotations
Aspect: cellular component
Evidence codes: IBA biological aspect of ancestor

Genes annotated directly (1):
- clpp-1 (ATP-dependent Clp protease proteolytic subunit 1, mitochondrial): part of, IBA

GO term: endopeptidase Clp complex
A protein complex comprised of members of the ClpX, ClpC, ClpD, ClpP or ClpR protein families. ClpPs are the proteolytic subunit of active complexes, and ClpA and ClpX form the regulatory subunits. Enzymatically active and inactive complexes can form.
Identifier: GO:0009368
Parent terms: is a catalytic complex
